microRNA set: Emc10
Species: Mus musculus
Database: miEAA, miRTarBase mature

microRNAs (3):
mmu-miR-149-5p mmu-miR-24-3p mmu-miR-362-5p
